Organism: Caenorhabditis elegans
Source: Alliance of Genome Resources curated wild-type expression

Genes expressed here (4):
- mgl-1 (G-protein coupled receptors family 3 profile domain-containing protein;putative metabotropic glutamate receptor mgl-1): (Nematoda Life Stage, in situ reporter) PMID:25869139
- nhr-50 (Nuclear receptor domain-containing protein): (Nematoda Life Stage, in situ reporter) PMID:10545240
- nhr-84 (Nuclear Hormone Receptor family): (Nematoda Life Stage, in situ reporter) PMID:10545240
- phip-1 (Sex-regulated protein janus-B): (Nematoda Life Stage, in situ reporter) PMID:12468887

Further genes annotated to more specific terms (109):
- kal-1 (WAP-type 'four-disulfide core)
- inx-19 (Innexin-19)
- C10C6.7 (uncharacterized protein)
- egl-19 (Voltage-dependent L-type calcium channel subunit alpha)
- npr-1 (Neuropeptide receptor npr-1)
- unc-17 (Vesicular acetylcholine transporter unc-17)
- acc-1 (Acetylcholine-gated chloride channel subunit acc-1;Ligand-gated ion channel 50)
- eat-4 (Major facilitator superfamily (MFS) profile domain-containing protein;putative vesicular glutamate transporter eat-4)
- unc-7 (Innexin;Innexin unc-7)
- ncam-1 (NCAM (neural cell adhesion molecule) homolog)
- ceh-58 (Homeobox domain-containing protein)
- str-97 (Serpentine receptor class r-10)
- glr-2 (Glutamate receptor 2)
- irx-1 (Putative iroquois-class homeodomain protein irx-1)
- dkf-1 (Serine/threonine-protein kinase dkf-1)
- dop-5 (G-protein coupled receptors family 1 profile domain-containing protein)
- unc-8 (Degenerin unc-8)
- vab-15 (Homeobox protein vab-15)
- nlp-13 (Neuropeptide-Like Protein)
- inx-3 (Innexin-3)
- ddn-1 (Protein containing ALS2cr12 (ALS2CR12) signature)
- ceh-82 (Homeobox domain-containing protein)
- ceh-39 (Homeobox protein ceh-39)
- flp-26 (GGAGEPLAFSPDMLSLRF-amide)
- abcf-3 (ABC transporter domain-containing protein)
- gpa-1 (Guanine nucleotide-binding protein alpha-1 subunit)
- ins-10 (INSulin related)
- lin-41 (Protein lin-41)
- zag-1 (Zinc finger E-box-binding homeobox protein zag-1)
- unc-53 (Adapter protein unc-53;Calponin-homology (CH) domain-containing protein)
- paqr-2 (Adiponectin receptor protein)
- flp-1 (SQPNFLRF-amide)
- egl-36 (Potassium voltage-gated channel protein egl-36)
- sng-1 (Synaptogyrin homolog 1)
- ceh-32 (Homeobox protein ceh-32)
- ceh-48 (One cut domain family member)
- nlp-3 (Neuropeptide-Like Protein)
- ceh-74 (Homeobox domain-containing protein)
- lite-1 (High-energy light unresponsive protein 1)
- lury-1 (LURY-1-2)
- gcn-1 (TOG domain-containing protein)
- ins-27 (INSulin related)
- ser-7 (G-protein coupled receptors family 1 profile domain-containing protein)
- ceh-30 (Homeobox protein ceh-30)
- ceh-89 (Homeodomain-only protein)
- gpla-1 (Bursicon)
- tbx-2 (T-box protein 2)
- alr-1 (Homeobox ARX homolog alr-1)
- inx-13 (Innexin)
- rig-5 (Ig-like domain-containing protein)
- unc-32 (V-type proton ATPase 116 kDa subunit a 1)
- ceh-100 (Homeobox domain-containing protein)
- pnc-1 (nicotinamidase)
- tor-2 (Torsin)
- egl-17 (uncharacterized protein)
- ceh-21 (Homeobox protein ceh-21)
- smoc-1 (Thyroglobulin type-1 domain-containing protein)
- ric-19 (Resistance to inhibitors of cholinesterase protein 19)
- flp-18 (SVPGVLRF-amide 3)
- unc-9 (Innexin;Innexin unc-9)
- flp-17 (FMRF-Like Peptide)
- ntc-1 (Nematocin)
- ceh-38 (Homeobox protein ceh-38;One cut domain family member)
- spp-12 (Saposin B-type domain-containing protein)
- ten-1 (EGF-like domain-containing protein;Teneurin-1;Tox-GHH domain-containing protein)
- trh-1 (THR-like peptide hormone)
- syg-1 (Ig-like domain-containing protein;Synaptogenesis protein syg-1)
- lgc-38 (Gamma-aminobutyric acid receptor subunit beta)
- pezo-1 (Piezo-type mechanosensitive ion channel component 1)
- fax-1 (Nuclear hormone receptor family member fax-1)
- npr-19 (G-protein coupled receptors family 1 profile domain-containing protein)
- ceh-54 (Homeobox domain-containing protein)
- cam-1 (Tyrosine-protein kinase receptor cam-1)
- lim-7 (LIM/homeobox protein lim-7)
- cho-1 (High-affinity choline transporter 1)
- gpa-2 (Guanine nucleotide-binding protein alpha-2 subunit)
- mnm-2 (Zinc finger protein mnm-2)
- ceh-2 (Homeobox protein ceh-2)
- flp-13 (SPSAVPLIRF-amide)
- glr-8 (Ionotropic glutamate receptor L-glutamate and glycine-binding domain-containing protein)
- glc-3 (Ig-like domain-containing protein)
- aqp-5 (AQuaPorin or aquaglyceroporin related)
- mpz-1 (PDZ domain-containing protein)
- zig-4 (Zwei Ig domain protein zig-4)
- flp-21 (GLGPRPLRF-amide)
- pac-1 (GTPase-activating protein pac-1;PH domain-containing protein;Rho-GAP domain-containing protein)
- dbl-1 (Protein dbl-1)
- nsy-7 (Transcription factor nsy-7)
- slo-1 (BK channel;Calcium-activated potassium channel slo-1)
- cysl-1 (Cysteine synthase 1)
- flp-32 (FMRF-Like Peptide)
- ceh-28 (Homeobox protein ceh-28)
- ceh-88 (Homeobox domain-containing protein)
- inx-12 (Innexin-12)
- trxr-1 (Thioredoxin reductase 1;thioredoxin-disulfide reductase)
- ceh-79 (Homeobox domain-containing protein)
- rig-6 (Contactin rig-6)
- flp-5 (GAKFIRF-amide)
- rig-3 (Neuronal immunoglobulin domain-containing protein rig-3)
- ace-2 (Carboxylic ester hydrolase)
- exc-7 (RRM domain-containing protein)
- ttx-1 (Homeobox protein ttx-1)
- unc-46 (Lysosome-associated membrane glycoprotein 5)
- xrn-2 (5'-3' exoribonuclease 2 homolog)
- ceh-34 (Homeobox protein ceh-34)
- ceh-41 (Homeobox domain-containing protein)
- sptf-3 (Specificity protein transcription factor 3)
- unc-47 (Vesicular GABA transporter)
- ceh-44 (Homeobox protein cut-like ceh-44)

Structure: pharyngeal motor neuron
Identifier: WBbt:0003677
Parent terms: is a motor neuron; is a pharyngeal neuron
Child terms with annotated genes: M2 neuron (48); M3 neuron (40); M5 neuron (42); M4 neuron (50); M1 neuron (39)
